GO term: hydroxymethylbilane synthase activity
Species: Arabidopsis thaliana
Database: Gene Ontology annotations
Description: Catalysis of the reaction: H2O + 4 porphobilinogen = hydroxymethylbilane + 4 NH4.
Identifier: GO:0004418
Parent terms: is a transferase activity, transferring alkyl or aryl (other than methyl) groups
Aspect: molecular function
Evidence codes: IBA biological aspect of ancestor; IDA direct assay; IEA electronic annotation; IMP mutant phenotype

Genes annotated directly (1):
- HEMC (hydroxymethylbilane synthase): enables, IMP PMID:23308205; IDA PMID:8192681; IEA; IBA
